GO term: cellular response to thyrotropin-releasing hormone
Species: Rattus norvegicus
Database: Gene Ontology annotations
Description: Any process that results in a change in state or activity of a cell (in terms of movement, secretion, enzyme production, gene expression, etc.) as a result of a thyrotropin-releasing hormone (TRH) stimulus. TRH increases the secretion of thyroid-stimulating hormone by the anterior pituitary.
Identifier: GO:1905229
Synonyms: cellular response to protirelin
Parent terms: is a cellular response to peptide hormone stimulus; is a response to thyrotropin-releasing hormone
Aspect: biological process
Evidence codes: IEP expression pattern; ISO sequence orthology; ISS sequence or structural similarity

Genes annotated directly (3):
- Socs3 (suppressor of cytokine signaling 3): involved in, IEP PMID:10707961
- Socs1 (suppressor of cytokine signaling 1): involved in, IEP PMID:10707961
- Tshr (thyroid stimulating hormone receptor): involved in, ISS; ISO
